Set: HCC1187
Species: Homo sapiens
Database: Harmonizome dataset CCLE Cell Line Gene Expression Profiles
Description: disease: primary ductal carcinoma (Cell Line Ontology, CLO_0003632)
Set type: cell line
Association: gene-cell line associations by differential expression of gene across cell lines
Measurement: gene expression by microarray

High expression (398):
CCL19, ODAM, KRTAP11-1, METTL21C, BARX2, POM121L9P, SULT1E1, LHFPL3, FOXP4, EMILIN2, SMAD7, OPTN, LIPG, MGP, EFNA4, FAM124A, TBX18, OPRPN, RSPO1, IRS4, RERG, DUSP16, SS18, CD82, CNOT12,
WNK2, FTHL17, FDCSP, SMTNL1, CSN3, PLXNA2, MAGEB4, MLLT1, ZMIZ1, ANP32E, ACADL, PRPF18, FOXC1, PRXL2A, MESP2, INPP5E, GUCY1A1, PLXDC2, KLHL7, EGR2, USP54, MMP12, HEPACAM, FOXI1, TMEM79,
TC2N, PRUNE1, OSBPL9, TRIM26, FAM89B, PRICKLE1, ETV7, FAM184B, ZNF610, SH3BP5, GGTA1P, ELOA2, STAC2, ZNF362, GTF2I, ELN, PRPF3, TTC9C, MYOZ1, HBP1, PCGF3, TMEM212, SF3B4, ALKAL2, LRP3,
VPS72, LOC100506895, NAV2, LGR4, ISYNA1, RDX, FAM32A, EBF3, RLIM, PGBD5, LRRC55, CCNB3, C1orf115, KLHDC7B, STEAP4, FREM3, AGO1, SLC1A1, ELF5, GLDN, ZNF71, ZNF16, DAPK2, NFIX, TAF11,
ISM1, LBP, TRIR, INSL6, C6orf89, ZNF251, CKAP5, ZNF649, KIF1B, POU2F3, MARK2, RARRES1, CIART, ANO8, MORN3, BBOX1, SMO, CTNNBIP1, SULT1B1, ASB12, ERP27, ACSBG1, FAM241B, LY6S-AS1, EDN2,
APH1A, FBXL12, VANGL2, SEPHS1, LOC643733, IFNA16, SLC45A4, SYT12, IRX5, LOC100506489, OTUB1, LPAR2, TSPAN18, FAM171A1, NR2F6, GRHL1, HSF2BP, CDKN1B, SMAD1, CCDC77, CRISPLD2, IFNGR1, SIX1, MEX3A, SIX4,
IL11RA, DGAT2, TDH, ZNF713, GLI3, TLR7, SLC12A1, NKAIN1, RASL11B, LDAF1, TRAPPC3, CYP1B1, ZBTB8A, RPL28, LINC00317, FMO6P, ING1, GDF10, TLR6, FBLN5, MDK, CXCL16, TAF7L, FKBPL, TMEM132A,
LRP8, CRABP2, ZNF358, TMEM31, VPS45, ZNF415, PNLIPRP1, KPNA6, TEAD2, ABCA4, HMGB4, ZMYND15, CSRNP2, ZNF250, SUSD4, PTGDR, MARK1, EIF2AK1, SETBP1, STK35, FIGN, MACROH2A2, TRIL, ZNF618, CCL8,
RALGDS, PTPRF, HES4, NTAN1, CCKBR, RASSF9, KDM5C, CYP4Z1, SLC39A14, NPR3, RPP38, ZNF562, USP24, RBM17, DCAF12L2, CAMK2B, ZMYM4, TRPM4, GJA5, LOC401317, SORCS2, ZNF436, TNPO2, MXD4, EMID1,
NDUFS5, TRERF1, GAS1, LRRC3B, NEDD9, BOC, TACR1, RRAGC, NOTCH3, RPRD2, ACP2, PIAS2, PLEKHA6, SLC41A2, POLR2J4, MAVS, SFTPD, CD14, PROM1, RAB11B, CNIH2, PLEKHA4, ZNF117, CRYAB, ZNF823,
LURAP1L, EPHB6, FIBIN, SLC5A6, PCDHA9, SNIP1, MPZL1, ZNF627, ICOSLG, NRDC, TLR2, LARP4B, SFRP2, SP6, CLP1, GABRP, ZNF560, PPIF, KDM5B, MUCL1, ARHGAP32, BPHL, ACAA2, ZCCHC2, CLEC7A,
ZC4H2, ZNF442, TIMM29, HSPA14, NR3C1, LOC284600, ZYG11B, NFYA, DEFB1, LBH, ARFIP2, ETV6, DLX2, ADSS1, PLEKHF1, PAFAH1B2, PI4KB, RCOR3, COMP, CEP192, ST7-AS1, BAHCC1, HILPDA, MARCKSL1, EFNA5,
KLK7, NHSL3, KCTD13, CHRDL2, FBLN7, ROR1, MTCH1, SEMA5B, LRFN4, KCNH5, RFPL1S, QSER1, DPT, MEN1, GFRA3, PLA2G5, SESN3, DHTKD1, OR2J3, SMCP, PUF60, MAP2K6, PSMB4, SCUBE2, BICRA,
POR, SAYSD1, NIPSNAP2, WHR1, KLK8, MARK4, TUBBP5, ZNF777, UBTD2, GALNTL5, LOC100506314, ZNF682, ADO, ANKH, FAM171A2, THRB, MTMR8, ZC3H3, ZNF419, SLC46A2, GGPS1, NET1, INGX, RTN3, RABGGTB,
CNTN5, ARL5B, POGZ, DLG3, RRAGB, ZMIZ2, IGSF1, ARF1, ZNF7, C6orf52, PDK3, GLP1R, RPS24, SUCO, ANKHD1, BBLN, CTAG2, ATP11C, CEP78, EGLN3, ARL9, KRTAP19-3, ZXDA, PEF1, CA3,
ARHGAP36, GTF2H4, PHF13, IL20, BOLL, PIK3C2A, CAMSAP3, ARL8A, DOCK7, MED20, PIK3C3, ATAD3C, CEBPB, CCDC34, RHBDL2, AQP4, VCAM1, RIGI, BMPR1A, GLYATL2, RSBN1L, PIK3R3, INPP5B

Low expression (317):
FAM91A1, MYO9A, CNIH1, RNF139, FHAD1, HIPK1, WDR89, DPH5, FLJ41757, FAHD2A, RBM19, FLYWCH2, KANK2, SARS1, UNC119B, PIBF1, HEATR9, ATIC, UCHL3, TIGAR, NDUFB9, UNC50, TMEM205, PSMA5, PRCP,
PREPL, SGPP1, CNNM2, PFDN4, SENP8, ACAT1, SLC35A3, WASHC5, PIGF, OR10H1, MKS1, FAM24A, TSLIG3C, PRPF38B, NIPA1, LOC100506457, SCGB1D1, TRMT13, CCDC137, PCBP1, H4C13, EHBP1, GFM1, COMMD8, NSMCE2,
DOC2A, ANAPC13, RTF2, GNAI3, JPH3, TFF3, MSI2, JOSD2, MAP2K1, KYAT1, HSD17B8, CYB561D1, BAP1, ATG4B, SLC30A7, EFHC1, PAN2, SYT14, ASCC3, EBAG9, C6orf58, CHCHD6, OGFOD3, LOC100506325, PAAF1,
PLK3, RSPH14, WDR77, ARRDC4, GLYCTK, IRAK1BP1, SAXO6, CEP290, TMEM126A, ACOT8, WDR54, DIS3, STN1, ATP8B3, CFAP36, CRYGS, OSGEPL1, CEP63, PLPBP, RTCA, RTEL1-TNFRSF6B, LINGO3, PPCDC, EIF2D, MTHFD1L,
LAMTOR5, OGFOD2, SPRYD4, DDX20, RAP1A, PLEKHA3, ETS2, C15orf40, CFAP54, MZT1, EML2, SREK1IP1, SH3KBP1, C12orf43, WDR72, MIDEAS, TTC28-AS1, PIGX, LARS1, BCAS2, COQ10A, NUDT9, OXLD1, DCTD, IBTK,
INPP5F, NDUFAF7, CPD, LIAS, PFKFB3, SEC62, CEP19, GBE1, GABARAPL2, CLN5, GATD1, REG4, ATP5PB, ITSN2, PDSS2, STXBP3, GUCA1C, STX16, CGRRF1, DUSP28, BABAM2, LRRC28, ATR, STK4, DIDO1,
PPM1M, TRIM14, MVB12A, EEFSEC, TBPL1, HIBCH, RSPH3, LOC257396, SPTBN1, KIAA1210, SETD9, VSIG10L, NBAS, POC1B, DELE1, DIS3L, CD248, AMPD2, AP4B1, PIGU, POU6F2, FDXR, CSTF1, ATP5MC1, MMP21,
BICD1, OR2F1, KCTD17, PIH1D2, CNGA3, TMEM221, NAGA, SLCO6A1, ARB2A, LOC100505716, GNE, LACRT, TMEM167B, SIGMAR1, TSPAN1, IFT57, LOC728730, GAN, AARSD1, POLK, CERT1, TMEM231, DPY19L1, NEXN-AS1, RTTN,
ZNF689, INVS, B9D1, CEP120, RECQL5, TRIM68, APOO, DARS1, PGBD4, ATP1B3, DNAJC17, CROCCP2, RAP1GAP2, RAB8B, PPP1R3E, BTBD1, FTSJ1, QTGAL, PARPBP, RPTOR, ADGRE5, IFT20, ERLEC1, ACSF3, LOXL4,
SKIDA1, MAPRE1, PAQR8, IGF1R, C4orf33, CHL1, ALG10, SLC35E3, DPP9, GNB5, B4GALT7, HS2ST1, GSTCD, MYG1, RFXAP, TCTN1, SLC71A1, ABCC2, DIS3L2, GSS, FCGR3B, LOC727944, OSTM1, TMEM143, SPATA12,
VMP1, BOLA3, KATNB1, GK5, TNS3, EPOR, TMA16, EDEM1, TM2D3, SGK1, ESAM, PCDH15, SLC4A1AP, SELENOT, NMD3, ZNF747, LRPAP1, TMX1, LINC00029, AAGAB, ATXN1, THADA, C3orf52, TRAK1, DENND2C,
PSME4, UBE3D, SSR3, MRPS18A, LOXHD1, CCDC32, ESR2, EGF, RAB7A, MYH4, ADH1C, HSD17B11, PLEKHB2, GEMIN8, BBS10, SEC14L5, AGL, RTN4IP1, SRPRB, SLC47A1, ARFGEF2, MISO1, DNPH1, ATM, CKLF,
MAIP1, DMAC2L, A4GNT, TTC12, PARP11, SWSAP1, IFNAR1, CD8A, RAE1, GLB1L, XPR1, ATAD1, ATF1, SCGN, SLC30A6, SLC15A4, UGDH
